# nuclease activity (GO:0004518)

Organism: Caenorhabditis elegans
Source: WormEnrichr library Coexpression Predicted GO Molecular Function 2018
Set type: genes predicted for the term from their co-expression with genes already linked to it

Genes (179):
him-1, cku-70, natc-1, mut-7, tag-151, luc-7L3, nfx-1, ima-2, pigo-1, ubr-4, chs-1, hsp-90, dog-1, cdk-2, such-1, sir-2.4, ego-1, aap-1, rtel-1, dcr-1, ani-2, cyk-3, cgh-1, him-3, F55A11.4,
cogc-3, lex-1, zyg-9, bmk-1, ptc-1, atx-3, thoc-2, cep-1, apc-17, egl-45, mtk-1, mtm-1, rskn-1, gld-3, srgp-1, usp28, vps-51, rcor-1, exo-3, rpoa-2, msh-5, sep-1, xpo-3, wrn-1, rpn-2,
ythc-2, kca-1, glp-1, scc-3, drh-3, fan-1, gop-1, znfx-1, tbcd-1, rde-1, exo-1, mes-4, smgl-2, rrf-3, puf-3, ima-1, elpc-1, pik-1, sdha-2, sart-3, fzo-1, ufd-3, inx-14, hop-1, npp-14,
xpb-1, F56D2.2, phka-1, cye-1, par-4, npp-9, pgap-1, vars-1, tbc-2, apc-1, usp-46, iars-1, alkb-8, msh-6, K12D12.5, eif-2A, glh-3, prde-1, pms-2, puf-8, ari-1.4, nfi-1, pole-1, zipt-7.1, parp-1,
cec-10, sinh-1, mtm-6, acl-11, uba-1, T05H10.1, eri-1, sin-3, dna-2, vha-7, F52B5.2, tbck-1, mre-11, gly-14, orc-1, cpb-3, scc-1, gla-3, clk-2, trr-1, imb-3, rad-50, ocrl-1, polq-1, npp-10,
T16G12.6, chl-1, nol-9, prg-1, rcq-5, hira-1, lars-1, snpc-1.2, mtr-4, ddb-1, wago-1, rpc-1, dro-1, parn-1, cua-1, dhc-1, toe-1, athp-2, klp-19, atl-1, tdpt-1, F52C6.3, dpt-1, rpb-2, nmy-2,
psme-4, tim-1, ced-3, glh-2, cdk-11.1, ZK973.1, drp-1, vps-16, met-2, aars-2, parg-1, Y54E10A.11, ipla-3, xpf-1, C17G10.1, let-716, icp-1, egg-4, pold-1, mus-81, msh-2, rme-2, wee-1.3, uba-2, Y48B6A.10,
rga-3, tsen-54, him-6, plk-1
